# MYB67 (AT3G12720) (part 1 of 5)

Organism: Arabidopsis thaliana
Source: AGRIS AtRegNet

DAP-seq targets, PMID 27203113 (13626):
AT5G16160, AT2G42690, AT1G75530, AT1G20500, JMJD5, AT5G66310, AT5G33285, AT1G52140, AT3G50800, AT4G01890, AT4G39140, AT3G58180, LPP3, AT3G04970, AT5G01200, AK-LYS1, AT3G51180, AT4G18320, CYP86A1, AT5G23820, AT4G26990, AT5G17760, AT5G41740, AT2G04570, MSR2,
AT5G66840, AT4G11211, KRP2, AT5G49040, AT1G08270, AT5G57480, AT5G59080, FLA1, AT2G46040, KCS3, AT1G42120, AT3G26430, BIR1, YLS5, CLE4, EMB3003, AT2G31010, PFA-DSP1, LBD15, AT5G25585, AT1G57600, AT3G18282, AT2G21185, AT4G03470, FRO8,
GAI, HBT, AT1G03440, AT2G26680, AT1G19160, AT1G24560, cwINV4, RUS6, ZWI, RLF, AT1G51380, AT5G65990, AT3G28980, AT1G65760, AT3G03920, AT2G03270, HGL1, AT5G13250, AT3G63052, CPSRP54, AT1G07030, AT1G60783, RR12, AT1G77670, AT2G16800,
RAB7A, AT5G50990, AT1G60970, TLP1, KU80, AT4G27740, AT2G20495, MYB93, PEX1, AT3G24600, AT1G43723, GORK, AT2G21020, AT5G05550, AT5G41580, AT5G43310, AT1G56400, AT5G08320, XTH11, AT4G12790, AT4G25710, AT3G22436, AT2G19210, AT1G31550, TPS11,
AT4G14730, AT4G16900, NGA2, AT1G72180, AT5G47210, AT1G13570, AT5G62200, RMA1, AT3G49930, AT2G19893, AT5G64980, NAKR2, AT4G10400, AT5G54830, AT3G19330, NET1A, PEN1, SGR9, AT5G42210, ICR1, EXPA6, AT2G40360, TSBtype2, AT5G67340, SAY1,
AT4G22030, AT2G33170, AT5G16960, AT2G19870, AT2G03955, AT1G80745, MIR395c, AT2G14290, AT5G63070, AT2G35290, AT4G27652, WTF9, AT2G45910, AT4G36370, ftsh3, AT4G04410, IPT6, TRM7, AT3G27880, AT1G56210, AT2G38100, CYP96A14P, AT2G22750, AT5G02680, AT1G21160,
BZO1, NTMC2T5.1, AT5G59860, AT3G50910, ZF2, CSLD2, AT1G69400, ZFWD1, AT1G77500, CYP81D11, GPDHp, IMPA-5, AT5G58160, AT4G26483, AT2G15730, AT4G20390, AT4G02420, AT1G69900, AT3G20640, CLPP5, AT4G24070, AT1G09870, AT1G15850, LSM8, AT2G44710,
EMB3101, GRP23, SESA4, RNS1, AT3G05470, AT1G60640, AT3G29075, G6PD3, MRH6, AT5G09480, MTM2, AT5G12270, MBD02, AT5G49420, SIGE, AT3G25572, AT1G53610, AT5G64490, NF-YA4, AT5G59690, AT3G02930, AT5G38790, AT3G26470, HST, SARK,
GAMMA CA1, AT5G63135, AT1G70050, PIP5K4, AT2G34150, AT2G02550, AT1G48740, RVE2, AT1G76550, GSTF3, PEX13, CDC48B, AT4G33970, AT1G77932, AT4G26488, TCP11, AT3G49450, MOS7, AT1G51410, AT4G01671, AT3G60318, LAC7, AT1G66480, WDR5b, AT5G05020,
AT3G06970, AT4G39020, AT1G72480, AT3G09505, AT1G14160, AT4G01975, AT4G18300, AT3G32896, AT5G45428, AT3G63460, AT3G51190, AT3G44800, RTFL22, AT1G27400, AT3G23085, AT1G44820, AT1G33250, UGT76E1, RABA1i, AT4G00320, CAM6, CORI3, CIPK3, AT3G49051, AT5G46910,
AT5G26810, NHL3, AT5G28040, AT3G50695, CDC5, CAX3, P58IPK, AT5G14150, IBH1, P1R1, HR2, AT1G61060, CLE2, TET4, AT2G02490, AT5G51410, AT2G03980, AT2G45040, AT2G31620, SFP2, AT2G42140, AT1G51805, MOT1, ARI6, AT5G23400,
AT3G12390, CYP71, CAX1, AT4G02400, AT1G77750, AT2G45720, DIS2, OFP8, AT1G05970, AT2G35080, AT3G49720, AT1G54010, ARPC4, ATHXK4, AT2G18721, CSR1, AT4G20810, AT1G21810, AT5G27770, AT5G51670, FLS5, SAG29, AT4G24290, TRFL5, AT4G01995,
AT1G24250, POLD2, TAF4, AT4G08868, PGSIP3, AT1G29160, AT1G30540, HSD6, AT5G09890, TIM17-3, AT3G12050, MLS, AT2G46250, GSL12, AT5G11680, A/N-InvA, AT3G54970, AT4G26190, THO2, GLC, ABCG31, PEPR1, AT5G16590, BASL, DRL1,
AT2G28390, HVA22F, RUS2, CYP86B1, AT4G37520, AT3G28157, AT2G33970, AT1G78560, AT1G45230, TDX, KMS1, Hop3, RBOHD, AT2G05635, Fes1C, PROPEP4, SS3, PORA, DUT1, AT2G25970, MPK15, AT2G37400, PHT2;1, AT1G79150, AT1G73320,
AT1G67640, AT4G26542, AT1G29880, AT3G13280, AT3G07280, AT3G46240, AT5G22730, AT5G34828, ACL5, AT1G70400, AT5G42591, HMA2, AT1G56490, AT1G56720, AT3G47570, AT3G04900, PFK5, AT1G01115, NPC4, PTAC16, AT4G26650, AT3G49970, AT5G28830, AT3G15935, AT5G32470,
NUDT7, AT5G03140, LAP3, AT1G28090, DGR2, AT4G19200, AT2G36670, SWEET12, AT4G04050, CYP81F4, AT3G11320, RIN2, CZF1, PUM20, AT2G05803, AT1G67025, AT1G67350, AT1G66780, AT5G14035, AT5G02730, RHF2A, NET3A, AT3G46810, CYCD3;1, AT3G50620,
WOX10, AT2G28625, AT4G06528, ADS2, AT3G29265, AT3G02670, HSF4, MEKK1, AT3G30755, AT5G11840, AT3G61840, AT2G30190, SEX4, MIR418, AT5G55320, AT4G03340, AT3G44718, GALK, AT4G03410, AT3G46960, AT1G35200, AT4G09760, AT1G62950, AT3G46850, AT2G44040,
AT5G18230, UPL5, AT5G55980, AT5G16300, FAP3, AT3G52030, AT2G37690, ROC1, AT2G30690, AT2G11530, AT4G22485, AT1G80450, AT3G20510, AT1G47820, AT2G24350, GlcNAc1pUT1, AT5G53320, GT18, AT2G22730, PEX11C, AT1G78750, AT4G07803, AT3G15080, TCH4, AT1G68620,
FKF1, AT3G62190, AT2G22620, ESK1, AT4G28770, AT3G27965, AT4G24790, AT3G11890, AT1G52180, AT1G04140, FRU, AT1G44940, AT5G65480, AT1G77680, AT5G07950, AT1G12540, RHA1A, RPN12a, AT1G26940, APT2, AT4G02425, AT1G26815, AT1G68780, AT1G10657, MAPKKK9,
TRM15, UBC25, AT3G62380, MRE11, AT5G10770, AT5G41750, CYP71B25, AT1G17540, CXIP2, PAP20, FSD1, ATS3, AT1G36732, AT3G16600, CYP705A15, ANNAT3, AT3G11964, NRAMP2, AGL82, AT4G09670, LCR49, AT4G01110, AT4G27700, GPAT2, TAF14,
SK2, AFH1, VIM1, AT1G16960, AT2G19360, AT5G58840, ST2A, AT3G29330, AT4G31760, AT5G61340, AT1G62450, AT5G55830, AT1G13820, AT3G23200, DGK7, AT3G46690, LARP1a, AT1G73230, AT2G17630, PEX10, bZIP5, AT1G07747, AT1G47530, AT2G25220, AT3G48980,
AT4G11400, PAC, AT2G24660, AIRP2, PLT1, BAC2, ATMPK8, AT1G30730, AT5G45990, AGP18, AT5G42450, LAC17, DRM1, GR1, ATCRT1, AT2G41790, AT5G64120, UPS5, VIN3, CYP71B38, AT3G23300, AT2G23690, AT1G47860, PUM10, AT3G15530,
SPDS2, LBD18, AT2G06140, AT4G17900, AT2G36440, AT5G46840, AT2G46060, AT4G34800, AT4G00940, AT1G54540, AT5G54530, AT3G32475, AT5G39205, AT5G40630, MT1C, AT2G37930, AT1G18485, AT5G60650, MAP65-1, BZIP24, AT3G46170, AT5G10650, AT1G51750, ATPC2, CCL,
AT3G29037, AT5G54300, AT4G10150, RGF5, AT1G74730, TSC10A, SCO3, AT5G06805, AT4G31640, ATKRS-1, ENODL9, AT4G09750, AT2G44230, RLP54, NDT2, IAA9, AT5G03377, AT5G28285, AT4G34412, AT4G07934, AT2G22080, AGL24, AT1G34040, AT3G62110, PRA7,
AMT2, UNE7, SPS3F, AT4G20420, AT5G28463, AT1G11010, AT1G71840, PID, AT1G67455, DME, ABCB3, AT1G42520, AT3G44590, ASD2, AT1G45243, AT3G55640, AT1G19490, AT1G17277, AT5G66710, AT1G29740, AT1G52540, AT5G20225, AT1G54280, ACR1, AT3G52320,
MIR828, AT1G78915, AT5G04390, TRFL9, AL2, AT3G31314, EXPA11, LPR2, AT5G43211, AT4G18690, FLS2, AT5G40400, AT5G19810, AT4G35910, AT5G59230, SLAH3, TEL1, AT5G49210, FLC, AT3G19850, FER, AAE3, MYB118, AT1G71150, AT2G21440,
TDT, WNK2, AT1G36840, ZEU1, AT4G07938, AT4G10360, AT3G50674, AT4G08340, AT3G14800, ATMS1, RLP35, AT2G39851, AT5G27490, AT2G19980, AT1G72200, AT1G76220, TTL4, AT3G56200, ROPGEF8, STZ, AT5G28642, AT2G14692, AT5G20200, MIR319b, GSL09,
KNAT6, AT5G65550, MIR831, CAD5, BAM7, OTP82, AT3G28440, AT2G01060, AT5G43400, AT4G19450, CPK18, AT1G65850, AT3G16510, AT5G25210, AT5G46115, MIF3, BPM1, AT3G09035, SURF1, AT5G43930, AT1G66534, AT3G48710, CRK8, STP1, AT3G16851,
AT1G13340, ELIP1, ISA1, AT2G37435, TRM28, AT2G22350, ATK2, NIR1, AT3G06840, OPT8, AT3G03670, ATCES1, PLDALPHA3, CAT2, WRKY6, IQD3, AT1G26160, UPL4, CYCA3;3, AT1G71240, IM, AT5G14410, AT1G15090, KCS6, WRKY50,
AT5G53690, AT2G19200, AT1G04770, AT3G19020, AT3G25014, AT4G19940, FC1, AT4G27190, AT4G02850, AT1G51870, La2, ZIP1, AT1G02570, NAPRT2, GTA2, TPX2, ABCG18, AT5G49920, NUDT24, TAS2, LHT1, AT2G24370, AT1G63855, AT1G04390, AT1G31380,
AT1G35190, AT5G11000, AT1G80220, PDE345, PPR596, SERAT1;1, CES101, FQR1, AT3G58440, AT5G41540, AT3G57880, EBS5, HB-7, AT2G36770, PP2-B14, AT1G64300, LPLAT1, AT3G24530, AT1G73170, AT5G44530, AT5G59330, QS, AT5G17110, AT3G15330, PUR ALPHA-1,
GGT4, AT1G03760, AT1G23560, AT1G75290, AT5G20290, AT5G12050, IPP2, AT1G35830, NAC090, UBC35, AT1G19900, AT5G63620, AT3G04350, AT2G46320, AT1G28680, AT1G75190, STY1, AT1G63170, ATXR2, CVP2, PPCK2, AT3G60080, AT1G09400, OMR1, ATSPO11-1,
AT5G37732, AT5G15340, AT5G60400, TIP, RLP27, AT3G20010, AT1G50180, AT2G42240, AT5G01590, UBC9, AT5G42440, AT3G31365, ACA10, AT3G26850, AT4G39838, MAPKKK18, QUL1, AT5G05640, AT5G09770, AT3G19002, DHDPS1, AT5G41530, AT1G49310, AT5G01120, AT2G13970,
SYN4, AT4G30380, AT1G18290, AT1G51790, LCR35, TCP10, AT2G36300, AT1G54980, AT4G11290, AT3G29255, AT4G29030, WAKL1, AT1G26640, AT2G36895, AT1G31940, EGL3, EXGT-A3, AT2G34310, MTK, RAN-1, COBL1, NCRK, AGL92, TGA10, AT3G16330,
WRKY18, ckl10, AT3G29260, WOX11, THE1, AT5G46730, AT2G05790, AT4G05400, AT5G19250, AT5G34841, AT3G32387, AT2G44730, AT1G13550, ZIF1, AT3G09405, AT5G45790, AT1G12380, ARAC1, AT1G14580, EMB1241, AT2G31390, AT3G50050, AT4G08035, LTP3, AT5G05240,
AT1G05700, AT4G15820, AT2G12460, AT1G48953, AT5G17680, AT2G01580, AT5G02710, RLP37, AT5G07770, CLC-B, SEC8, FBH4, HPT1, AT3G02510, CRK32, PERK2, AT3G44970, UGT80B1, AVA-P4, AT5G64816, AT1G66553, PDIL5-2, AT3G04550, AT5G17380, AT3G63320,
AT1G60320, AT2G16710, SPL8, SOB3, AT2G19460, AT1G23700, ERF2, AT3G14970, AT2G34190, AT4G00342, TUB5, AT2G40990, AT3G21900, PUP6, AT5G07590, AT2G04680, RER1B, AT3G30712, AT4G39060, GUN1, AT3G22133, AT5G35200, PSK2, NAC058, CYCD4;2,
ASHH1, AT3G28170, SUVH9, DLAH, AT2G11970, CDPK1, AT1G07850, RABE1c, AT4G32295, PDLP2, PCR11, AT3G18350, GLX2-5, AT1G74130, AT5G28570, AT3G59130, AT1G36675, AT1G29290, AT5G49860, PRA1.G2, AT3G17770, AT4G39952, MYB70, MLO8, AT5G49440,
AT1G03820, ABCC6, AT4G17830, OHP2, ACR7, AT1G71200, AT3G61320, AT1G22610, AT3G19184, AT1G11860, AT4G10410, AT3G56370, SK1, CSY5, TRM11, AT3G27450, AT3G58670, ATCHR12, NRPE7, AT5G26720, AT1G58561, AT3G45260, EYE, AT2G17680, MPK9,
STT3B, PDK1, ALE1, AT1G15920, AT2G05755, TMM, AT5G12470, VIP4, AT5G25754, AT5G26080, PMEAMT, RBK1, WRKY56, NAC012, AT1G70590, AT2G41200, AT4G22666, AT2G30660, EIF2 ALPHA, AT4G17470, AT1G05450, AT5G14480, AT2G41050, ABCA2, AT4G30350,
AT1G71410, AT4G12010, PUP5, AT3G16190, SRR1, FKD1, AT2G21430, AT2G15030, AT1G52780, AT4G08910, AT1G20290, AT1G73200, AT1G26797, LAC1, LAC3, AT1G77890, Phox1, WRKY66, AT4G14990, AT3G50720, ENODL16, AT1G77260, EMB1135, AT3G19100, PGM2,
GEM, SDH2-1, AT1G77370, ACR3, AT5G53990, AT4G05030, MIR393a, TPK1, AT3G49330, AT4G09690, AT3G14870, AT2G47390, AT5G59930, AT2G44510, AT2G19180, AT2G25482, AT4G29033, GATL2, IQD10, AT1G53430, AT1G22570, AT2G36280, BGAL17, COB, AT3G26805,
ANNAT1, AT3G30460, CYP96A8, SEC15A, EMB3147, AT2G06922, AT1G60240, U6-1, AHBP-1B, AT4G39200, UBP13, AT3G60270, AT4G21890, AT1G28980, AT3G06600, AT1G54410, AT2G23870, AT3G61962, CAB3, SCE1, ASG8, AT4G30825, AT1G63630, AT1G26380, AT1G32610,
EXO70H2, AT4G08510, GAMMA CA2, SDH2-2, EDA9, MLO13, PSEUDOSRKA, SGR5, RLP28, AT2G25355, SWEET14, AT2G33780, PRR2, AT4G11340, AT2G05260, AT2G26780, WRKY23, AT4G33080, SHP2, AT2G25790, GGT3, AT4G35070, AT5G03668, ABCA4, AT1G31130,
NP3, AGO5, AT2G41835, AT4G16465, AT5G19729, QRT2, AT5G34880, GAPB, AT5G06470, AT3G18845, UBC4, AT3G25610, AT1G74580, AT2G44630, AT3G60910, TIFY8, AT1G64150, AT5G12060, AT4G24840, AT2G44255, CDSP32, AT4G16850, AT4G32630, UGE5, CEN2,
NPY5, ADS1, AT5G47980, TAF11, SKU5, AT3G11830, AT1G75490, M10, AT5G53540, AT5G01740, AT5G27500, PME2, BSK6, AT1G21440, AT2G43480, AT5G41685, AT1G36890, AT1G15290, RRTF1, TBL14, AARE, AT3G02280, DHNAT1, AT5G38275, KLCR3,
AT2G06060, PDIL5-1, AT1G28070, AT5G54585, AT3G01960, AT4G12980, MMZ3, AT1G22540, AT1G61460, ATM, AT4G18905, AT1G10180, AT1G61795, AT5G43403, LYK2, AT1G44160, AGD6, AT1G19310, AT5G09580, AT1G21560, PLL5, AT2G13170, AT4G39550, AT5G66770, AT2G25100,
AT4G28405, BIM1, AT4G25830, AT1G16916, LCR37, CYP77A5P, AT3G11630, CER1, AT1G45231, OASA1, CNGC18, PAP10, AT1G70570, AT5G15880, EDA2, GRXS13, AT1G73610, AT5G35535, AT5G16100, AT3G01870, AT4G21705, AT1G21790, AT1G32780, RALFL22, DIM1A,
AT4G33380, AT5G65660, GPX4, AT5G39120, AT5G64730, AT2G41415, AT3G29779, ERD2B, ATCSLC08, NET3B, AT1G54520, MS2, AT1G21722, RAPTOR2, WIN2, PDE329, AT2G35945, AT5G14920, AT3G58260, AT2G12340, AT2G22900, AT1G64107, AT1G56612, SWEETIE, scpl48,
sks8, ORP3C, AT1G71950, PAD2, SYN3, ELF8, BEN1, AT3G51540, AT1G02070, PBD2, AT1G75090, AT5G28280, AT1G20950, NAD-ME1, AT4G18820, AT1G08735, AT4G23500, CTF2A, AT5G22040, AT3G50570, FADA, CXXS1, POK2, AT3G12010, AT2G09830,
LGT5, AT4G26180, AT5G08300, ABI2, AT4G21865, AT1G23500, AT4G21880, AT5G26015, BOP2, DAD2, SWEET6, AT1G19000, PDE331, ABCG37, RAN1, AT2G16900, AT5G40810, AT1G28640, AT5G23680, ckl7, AT4G34950, AT5G60160, AT2G24880, MCM5, AT4G13040,
WRKY42, CRR21, AT5G64710, ETR2, CRF7, AT3G05080, AT3G50340, AT5G03000, AT1G19485, AT1G04290, AT2G19050, HB-2, AT1G67790, AT3G21690, ATSTE24, AT5G58300, Phox3, AT2G17240, TPPF, AT1G68470, AT1G19130, EML1, AT3G29690, RBP47B, AT2G22460,
AT4G40040, AT4G39930, AT5G48360, MBP1, AT4G02820, ARAD1, AT5G19720, ABCB16, CSLB03, AT3G09360, AT1G09550, AT1G29850, CDPK2, HB27, AT2G29210, AT4G16960, FIS1B, AT4G31100, LACS9, RGL2, AT5G43150, BCA4, PAP3, ACBP3, AT1G79770,
AT1G64680, AT1G05835, TYRDC, AT1G48330, AT4G30630, DRP4A, AT5G61910, AT1G54950, AT5G37920, AT3G05830, MPS1, PLC8, IRX1, AZG2, SAPX, MYB7, RUS5, PGLP2, AT3G30875, AT5G35341, UGT87A2, DAG1, AT2G24020, CNGC17, PUM3,
AT3G55430, DAA1, AT1G55260, AT4G08136, AT1G71900, AT5G66070, AT4G33565, PGSIP7, AT1G23780, SRF3, OTP80, CYCP1;1, AT4G23364, AT4G14090, ATL15, AT5G62210, AT1G11090, SGB1, PKS1, AT4G39110, AT5G14730, AT5G62080, AT5G16640, AT3G19085, WRKY33,
SAMDC, AT4G11040, AT1G05120, AT4G14305, AT2G19750, AT2G22805, AT1G56060, AT3G48420, AT3G45410, NIP7;1, AT5G08760, PUB26, AT4G18590, AT3G60060, AT2G11190, EMB1444, MIPS1, CRK25, TWN2, AT3G14530, PBF1, RTFL12, AT1G66110, AT5G48760, AT4G18900,
AT5G41491, AT2G31820, HDA14, SLD1, AT3G46360, LRB1, AT5G58420, UGT78D1, CYP735A1, GGP3, AT1G09740, AT1G52370, PIP2B, AT1G68660, AT4G11800, AT3G60560, AT5G22870, AT5G03030, GH9B7, EXO70F1, AT4G25780, AT1G34350, GTG1, TRX z, AT1G47380,
AT2G42230, MPK4, AT5G09800, HCF152, AT2G10860, AT4G39670, GRF4, AT5G22600, LRP1, AT1G48950, AT3G29095, AT3G17430, KEA5, RGTA2, AT3G51870, AT5G41612, MIR863, AT1G31090, LpxA, SNOR95, AT4G02655, SYP125, AT5G28940, TRY, AT2G15750,
AT2G21570, MMZ2, MIR2111b, STY8, AT1G53530, AT1G62333, AT1G37020, BCB, PGP1, AT1G67635, AT5G44000, AT4G22110, SIR, AT2G26340, AT3G02810, CK1, AT1G03340, AT1G04910, AT3G11470, NRPE5, TCP9, AT2G01070, AT4G27597, AT3G09550, RanBPM,
AT5G16070, NAC3, EB1a, AT3G52760, MYB110, ANT1, SIGC, AT1G03280, AT4G05591, AT1G51175, AT3G50764, AT3G55390, AT1G68850, NIT4, AT4G16080, AT3G26630, BPC1, AT3G15920, LRL2, AER, AT5G04090, AT5G43745, AT5G51510, CER3, AT2G22890,
AT5G16200, AT1G55221, AT3G03010, KNAT1, QWRF8, FLA18, AT5G11225, AT5G65340, AT2G29620, PMH1, ALPHA-SNAP2, AT3G42230, CTF18, RTFL8, PAA1, AT4G01735, AT5G65650, AT1G68220, AT5G42223, AT5G41850, AT3G46410, AT1G08350, FH4, RAP2.4, FLK,
AT1G04850, ALY2, AT5G07310, ATXR6, AT3G57540, NAC007, TRS120, AT5G25170, AT1G43580, JP630, AT3G61610, AT1G53705, AT1G34360, AT5G40490, ATU2AF35A, AT5G23212, IRT1, CAM5, AT3G60290, AT3G56590, AT2G44798, AT1G06250, AT5G46877, AT5G10680, AT1G27660,
AT4G01670, AT4G36180, AT3G42190, AT3G05390, SYTD, EMB3011, AT2G19150, AT1G72590, AT3G44000, AT1G13970, AT4G01170, AT2G25740, UMAMIT47, PUB14, CSD1, NAC048, LURP1, AT4G37560, AT2G30933, PYK10, AT1G42420, AT3G45480, HVA22G, AT4G13440, AT1G18070,
AT1G61980, AGD8, HCF101, AT5G66250, AT2G04047, CRK37, AT4G22760, AT5G12440, AT2G40070, NAC038, ILL5, UBC6, XDH2, AT2G31110, AT2G36860, AT2G33255, AT1G55140, AT1G12510, AT5G47360, AT2G30505, CRLK2, PDE337, AT3G01590, AT5G16360, KIPK,
AT1G26795, AT1G47740, OFP5, AT1G36070, SDH1-2, NdhT, CNX3, AT3G15930, VCR, AT1G16858, AT1G04660, AT4G17810, AT2G32520, ATBFRUCT1, SBE2.1, AT3G09162, AT2G27935, AT2G40480, AT2G35120, AT5G30060, AT3G30778, APL, TBL16, XIF, AT2G36210,
ABCI19, AT2G11240, ML2, CYCD3;3, AT4G32950, AT3G23605, AT5G52130, AT3G17050, AT5G38190, AT4G02830, AT5G27905, AT4G30570, AT5G61300, MGP, AT2G16365, AT1G80630, AT4G20320, CYP83A1, AT1G23610, OSH1, AT5G52965, RPT1A, AT4G17800, CBF2, AT3G07320,
AT5G03420, AT2G35730, FED A, AT3G17580, AT1G30925, FRS4, PSBQ-2, AT5G42765, AT1G36620, KCS8, AT5G10590, AT1G78890, UMAMIT31, AT3G18960, AT3G50230, AT5G18748, PBCP, ADS4, UPL7, AT5G28560, AT3G42900, IDD11, HAG1, AT3G11180, AT4G30490,
AT4G17180, M17, AT1G50730, SKP2B, HAP6, ATCSLA09, AT5G65840, AT2G05420, AT3G58700, AT5G24710, AT3G47590, AT1G14470, AT1G05640, ACD2, AT1G10800, AT1G68568, AT5G19240, AT3G22440, AT5G65600, QWRF4, AT1G21540, AT1G24600, CHR42, AT5G45660, AT5G39350,
AT4G18850, AT4G32020, AT1G77280, MEE25, AT5G58400, AT5G55180, UKL4, AT3G46350, PKS2, ENODL2, AT4G10080, AT3G58060, RBP45A, AT3G25630, PERK4, AT1G73940, AT2G14605, AT1G06710, AT1G61260, STP14, AT1G08760, NCS1, AT3G44370, AT2G16880, LRX1,
AT3G28010, AT4G11900, AT5G48110, AT1G75230, MC3, AT1G32190, AT4G10130, AT1G61370, AT5G52890, ARR7, FH3, AT2G42510, AT1G58055, GLY2, MTM1, UPL2, KUP6, AGL66, AT3G16565, SQD1, AT5G37690, AT2G48121, AT4G13580, XTH15, SUC2,
AT2G10160, AT3G28923, AT3G19810, PHT1;8, AT1G07450, THI1, AT5G60430, ACA8, AT4G02760, CYP81D5, UBA 2, Cand6, AT5G28515, AT3G58660, MEE18, TAR2, AT3G11850, PKP-ALPHA, AT3G57940, ATL8, AT5G38460, AT1G79510, AT5G52390, AT5G10160, AT1G14710,
AT2G22510, AT3G63390, PUM5, AT5G50860, AT5G28930, SEF, AT1G74410, AT1G06760, AT3G45630, AT3G59040, GBF6, NAC105, AT5G10040, AT2G29310, AT3G04300, AT2G44250, AT1G65750, PHO1;H1, EMB2421, AT1G02391, AT3G28193, AT3G22136, AT3G23960, AT5G42840, AT2G38350,
AT3G25200, AT1G72230, AT2G32160, STP4, AT5G50111, FAC19, AT2G21300, ULT1, ETFBETA, AT5G35730, GRH1, CRT3, AT3G57800, HB52, SEC, AT3G42476, AT1G18900, PAB7, HDG10, TMT3, AT3G29680, AT1G44030, AT1G77700, VSR1, emb1138,
EMB2775, AT2G32020, NAC094, AT3G22970, AT1G50740, AT1G10820, SIP1A, PnsL1, AGL31, COP9, REV, GH9B1, ARP, AT2G39110, AT1G66900, RST1, AT1G51320, APX5, AT2G35590, MAPR3, AT3G26235, RSW10, AT-HSFA7B, AT4G10430, AT3G06870,
MYB111, ECT6, AT4G14520, ORC3, AT1G18270, AT1G53400, TOZ, AT5G11780, AT4G32765, GLDP1, EGY1, CIB5, AT1G17860, AT4G13600, AT3G01310, BGLU19, AT1G26970, AT3G51632, LAG1, AT2G45630, ATHSRP54A, AT3G14100, BIP1, NRAMP3, KEA4,
AT3G29577, AT1G17430, AT5G19580, AT4G09316, AT3G23310, AT1G53370, DPB2, AT3G12510, AT5G47160, LGT9, AT5G10750, FTM1, OFP10, AT4G04077, AT5G15280, AT2G27080, CRR2, HEMA3, AT3G55310, ZFP7, AT5G25265, ROP10, AT5G58810, AT5G12323, TCP-1,
AT3G59300, AT5G13890, YLMG1-2, AT2G37160, AT1G07560, AT3G58130, AT2G24700, AT5G38895, AT1G66475, AT4G20290, AT4G02555, AT5G64850, AT4G25030, AT4G29490, BHLH100, AT2G39210, ATHB-15, MAPKKK13, AT4G25790, AT1G35333, AT3G29010, LRX3, AT5G24010, AT4G08033, AT2G46930,
CHX17, AT1G25260, AT3G04020, AT4G15475, AT5G02850, AT4G17140, AT5G03120, ALMT6, AT2G36881, AT2G35910, AT5G28630, AT1G03040, AT4G28181, CER9, AT5G15390, GMI1, YKT61, HTB2, SDH8, AT5G56400, AT1G20925, SHP1, AT1G07615, RLP4, ARC5,
AT2G34910, AT3G46630, AT4G00305, FACT, ABCI7, AT5G47130, AT5G05060, AT3G09430, AT5G28250, AT4G22940, AT1G72080, AT1G09310, BGLU16, SPL11, GulLO5, AT5G06220, AT1G06002, AT3G09570, AT3G42050, PREP2, AT1G04625, AT5G40920, AT4G01575, AT3G45700, MSRB2,
AT5G48440, AT3G03100, AT2G25720, MYB64, AT3G48440, AT1G68185, AT3G42150, AT3G13560, PHYC, AT2G15860, AT4G40000, AT5G61050, AT5G13970, AT5G23870, AT5G51920, NF-YC8, CLV3, PK3, AT4G07475, AT2G14990, AT5G15640, SYP122, AT1G07520, GAUT11, PUR2,
AT3G20610, AT4G16640, AT4G33620, AT5G28190, NOV, AT1G21320, AT5G20940, AT3G21320, AT5G33382, AT3G58830, NRT2:1, AT2G01160, AT3G44810, GLR2.6, AT4G32250, MES9, AT4G20920, AT2G39160, TAR1, AT2G34140, AT1G63040, AT2G45434, AT1G78030, UBP21, MPK7,
AT3G62510, FRS8, MYB37, TROL, TOM40, NAC096, AT5G27460, AT4G16550, AT5G42620, D27, AT5G07140, AT3G59630, AT3G01810, EMB2247, APS1, AT5G60090, AT4G10890, SHM6, AT5G61140, TDF1, RPI2, AT5G35950, AT4G20325, AT4G32350, PTEN1,
AT5G45200, AT3G42727, AT4G04495, BSK7, ZAC, AT4G12870, AT4G06534, BGAL14, AT1G18610, AT5G18245, AT1G77520, AT5G44400, AT2G31220, ASG7, AT2G03505, AT1G29240, VCL1, PSRP6, ECHIA, NF-YC1, RPT4A, AT3G25150, FAD3, AT4G39780, AT3G07670,
AT5G52810, EBS, LBD37, GATL6, AT2G40435, AT1G31319, TPR10, NDT1, AT3G20966, AT4G37820, AT4G34450, AT4G36820, AT1G61430, AT1G73340, CAT5, AT1G20060, PP2-A11, AT3G04010, AT3G47170, AT4G25680, LAC2, TRE1, AT4G25920, NUDT11, AT5G58280,
AT4G30770, AT5G27120, AT3G22810, AT2G38950, AT4G14620, AT5G57670, AT4G15730, ATG8B, GATL3, AT5G56410, HMT-1, UMAMIT41, AT5G19970, AT1G33340, AT2G46630, AT1G47520, AT5G05790, AT4G18860, AT1G64890, GolS2, AT5G20550, AT5G54870, AT1G34580, VAT1, AT2G17140,
AT2G26110, AT4G02465, CB5-D, AT5G37930, AT4G21445, NET1B, ATG8G, AT5G16336, XIE, GCD1, AT3G28260, AT1G18280, EMB1691, AT1G05860, XTH7, AT3G22450, NADP-ME3, AT5G35777, AT2G14790, AT5G20790, YUC11, AT4G06599, AT3G59480, AT2G15042, AT3G30213,
AT2G33420, AT1G70790, AT4G15096, AT2G01690, SRO4, AT1G54530, MUM4, GH9B8, MYC4, AT1G79630, AT2G25890, RABA5d, AT3G03320, AT1G24430, AT3G03680, PMI1, AT3G52710, AT3G24190, AT3G09580, AT5G59790, AT1G70620, AT3G50651, MIR393b, VAD1, ADH1,
PGL1, NHD1, G6PD1, AT1G56242, AT5G12940, GLR2.5, AT3G22057, AT5G52430, AT5G24830, LCR14, AT1G52190, AT2G04610, AT1G35600, BCCP2, AT3G07470, GIS, HUB2, ZFP3, ABCI11, AT3G20200, XIG, G6PD2, AT1G09910, NOP56, DDB1A,
AT2G05680, AT1G68585, TUA4, DJ1C, AT1G02210, OEP16-3, SPL14, OTP87, RUB1, AT5G49760, SDR2, PSBY, AT1G73240, AT2G46910, AT5G01150, AT1G11482, PSKR2, bZIP42, AGD2, AOP1, ARI8, AT1G31900, AT5G60630, NANA, BAM5,
PI-4KBETA2, ARR11, AT5G65530, WNK4, AT4G25410, AT5G42740, AT1G11145, AT5G20760, AT2G22795, FAH1, AT2G22400, AT1G77655, ckl3, AT2G25830, MIR157c, BEH2, AT2G05518, AT5G45500, HVA22B, ANNAT4, HA5, IPT1, AT1G36495, CCD8, AT3G01570,
XCP1, AT4G04547, AT2G31210, OZF2, AT1G22180, AT5G03100, WAVH2, OST1, RALF1, AT1G22700, AT1G12460, AT3G13670, RAD54, AT1G04500, AT3G51120, AT2G25737, AT1G15140, AT1G75800, MAP1A, AT4G08280, AT3G49142, ATL4H, AT5G61997, AT1G08040, AT5G47970,
RLP32, AT1G30660, AT2G05410, AT1G52600, SR30, AT4G12130, AT2G40765, AT4G03220, AT2G16080, PI4K GAMMA 7, TUB2, BRK1, AT5G37620, AT2G25500, APK2B, AT5G21280, HUA1, AT1G55365, TIP1;3, ATL2, AT1G71460, ABCG38, AT3G43240, AT1G56150, AIP3,
CYP96A15, BES1, GATL10, OFP16, AT5G18310, TT10, AT1G67450, AT1G13230, AT1G57850, AT3G23160, AT2G06025, AT2G38600, AT5G21910, UF3GT, AT3G59340, Cand8, NRPB11, MLO12, AT5G46915, PNC2, AT1G06720, AT1G35420, AT1G33120, RIN4, MGL,
PRP40C, Fes1B, AT3G62360, GONST3, AT5G57290, HDA18, AT4G32640, AT5G57410, CRK30, AT2G06660, NIT2, TCP17, AT2G29800, AT5G17847, GXM3, AtCDC48B, AT3G15940, ADA2A, AT3G02400, AT2G24748, CLE14, AT5G07740, AT5G57130, AT5G36900, PLDBETA1,
HCF243, AT2G04925, AT5G61605, AT5G44418, PHT1;2, AT3G57470, NADK3, AT3G06770, AT5G41890, AT3G22080, AT1G20110, AT4G32470, AT3G58795, ABCG25, AT4G15450, AT5G47700, AT1G23052, WRKY21, AT1G49560, PKS4, AT3G50210, HB30, AT3G14580, AT2G43390, AT5G25320,
AT3G59370, AT1G79870, AT5G29635, AT4G32510, AT2G34840, LEJ1, AT2G38900, AT5G54067, AT1G22660, ABF1, TAF15b, AT1G19390, AT5G38565, AT1G77960, AT1G11370, B ALPHA, MAX2, AT3G13340, PBP1, AT5G50330, bZIP4, ATBCAT-5, AT2G35140, PBL1, AT2G45460,
AT4G28550, JOSL, TOC75-III, AT5G17460, AT4G28080, AT5G65220, NDB2, MED19A, STP9, AT1G19750, AT1G79480, PI4K GAMMA 1, AT3G44830, AT5G54360, AT1G26290, AT5G12280, IPT2, AT3G42656, SDG40, AT1G54890, AT4G22620, AT1G72390, AT4G36105, AT1G36060, SAC51,
AT5G45116, BLH4, AT1G65642, AT3G60210, AT3G45690, MYB42, PPT1, AT3G04050, EDA40, AT1G54860, AT5G14120, ZAR1, AT5G35413, AHL22, BSL3, AT4G07516, AT2G05600, AT5G47690, AT3G12930, RLP21, TRX5, AT3G14730, FAS4, PIRL6, AT5G49665,
AT5G15570, AT1G67340, AT4G34960, ATS9, AT5G15680, AT3G52302, AT2G37610, UMAMIT32, SUS1, AT5G56810, VFB3, AT4G08530, AT1G17410, AT1G44191, U6acat, HDG3, AT1G11925, FAR5, AT4G33820, ZIP4, AT4G04120, AT1G05950, AT5G39960, NAI1, AT1G78910,
AT3G55700, DRIP2, AT1G52070, AT1G29220, ATRER1C1, AT5G42950, AT5G65400, NTT, LSP1, AT3G62630, BME3, XEG113, AT1G43260, AT4G11410, AT2G28540, XND1, AT1G16790, AT3G60040, AT5G53710, AT1G78720, AT1G52210, NIP1, AT3G59460, AT3G60540, DOF1,
GLY3, GPT2, RCI2B, UGT85A2, LHCA4, UXS1, AT1G72130, AT5G26610, TGA9, AT1G54660, AT1G49750, RGLG3, AT1G47480, SCRL5, AT3G53600, AT2G23100, AMS, AT3G21680, AT3G45900, HB-12, AT3G49440, UMAMIT10, AT5G18202, CYP71B2, GUT15,
AT4G18650, NUC, XRI1, NCED6, AT1G34640, TUB1, AT1G55200, GSTU28, AT2G20613, AT1G78420, DPL1, AT1G20657, AT4G19970, AT4G32860, AT3G39935, CAT1, MCM10, AT3G30839, MYBL2, AT4G03811, CSLB06, LUP2, AT3G15180, AT1G27590, AT2G41990,
AT5G47225, ML4, AT5G41420, AT1G28280, AT1G75060, RNEE/G, XTH2, AT5G24980, AT3G54823, SPHK2, AT5G56865, AT1G15370, MEE50, AT5G49960, AT1G26220, AT2G38025, AT5G16880, AT2G23890, GME, AT5G28500, AT1G75710, AT3G21650, AT3G47410, ZW9, MAT3,
RTFL19, AT1G27100, CRK31, RTFL7, AT4G40045, AT1G62010, AT2G18090, PERK11, MAKR1, AT3G30582, ABCG11, AT2G37470, AT2G33520, AT4G32175, AT5G63195, AT2G47280, TRH1, ROPGEF14, AT3G21481, AT2G25800, IP5PII, G-TMT, CYP71A27, ABCA6, AT4G33040,
AT5G53380, PTAC12, AT1G47970, CALS5, AT4G13120, AT1G58310, SOT16, AT2G46150, AT5G01970, AT3G19370, AT1G67180, AT2G10030, COR314-TM2, HAE, EXO, AT3G32043, DEG1, CYP81H1, TAF13, AT4G32240, WRKY7, GLN1.3, UGT71C3, CLE25, AT1G21630,
UBC16, EDA18, AT5G38437, EMB1025, AT4G06569, PSK4, NQR, BLH11, ACAT2, AT4G26550, AT4G26005, IBR5, AT2G35765, MSR1, AT5G65925, AT2G21530, AT3G11800, AT5G06830, AT1G23040, AT3G21910, AT4G17280, AT3G06390, MUG6, AT3G11250, CDF1,
AT5G23340, FRD3, AT3G52660, AT1G29540, AT5G62770, AT4G33420, SRX, TRM30, SIP2, AT5G67610, RPA32B, AT2G01900, CDKB2;2, AT3G53330, AT1G16310, RAN2, PDIL2-3, OBP1, AT5G65290, MIR865, CRU3, RBP47C', FRS5, AT4G28811, AT1G17200,
IDH-IV, EDA25, PUX5, NF-YA7, RCAR3, AT1G26740, ASPG1, MBAC1, HSFA1D, PDIL5-3, AT2G45180, AT1G59850, AT2G36550, AT2G36330, AT3G12981, AT3G20800, LBD25, GAE2, AT4G30900, AT2G47310, CYP90D1, AT4G16330, AT1G66180, AT1G29140, AT2G30630,
CKX6, PIRL9, AT1G48080, AT2G39630, SPPL4, AT4G08039, AT2G46375, AT5G56840, PHB6, AT4G12050, AT1G13930, AT5G39570, FIB4, AT5G25425, AT1G06630, AT5G37530, CYP96A2, PFA-DSP2, AT1G22470, RLK4, AT2G21160, AT3G07720, CAT4, OFP15, DWF4,
HD2B, RIN1, AT1G50510, AT1G26796, AT2G17975, AT3G52210, AT5G62570, IDD16, AT5G49680, AT2G24600, AT1G50410, PLC1, HO3, ICK3, AT5G13620, APX1, AT5G40600, AT3G26950, CPSF160, AT2G10931, AT2G35330, PHB4, AT1G20490, BSK10, RD22
